Organism: Homo sapiens
Source: DisGeNET, all sources
Class: Disease or Syndrome

Score 0.1 to 0.3 (3):
- MFN2 (mitofusin 2)
- KIF1B (kinesin family member 1B)
- TDP1 (tyrosyl-DNA phosphodiesterase 1)

Score below 0.1, mostly text-mined (56):
- MAD2L1BP (MAD2L1 binding protein)
- HINT1 (histidine triad nucleotide binding protein 1)
- TRPV4 (transient receptor potential cation channel subfamily V member 4)
- MPZ (myelin protein zero)
- TTR (transthyretin)
- DNM2 (dynamin 2)
- HSPB1 (heat shock protein family B (small) member 1)
- KIF5A (kinesin family member 5A)
- LMNA (lamin A/C)
- MT-ATP6 (mitochondrially encoded ATP synthase 6)
- NEFL (neurofilament light chain)
- PRKN (parkin RBR E3 ubiquitin protein ligase)
- POLG (DNA polymerase gamma, catalytic subunit)
- RAB7A (RAB7A, member RAS oncogene family)
- BAG3 (BAG cochaperone 3)
- ATL1 (atlastin GTPase 1)
- GDAP1 (ganglioside induced differentiation associated protein 1)
- ATP7A (ATPase copper transporting alpha)
- KIF1A (kinesin family member 1A)
- CD28 (CD28 molecule)
- CD80 (CD80 molecule)
- CD86 (CD86 molecule)
- CTLA4 (cytotoxic T-lymphocyte associated protein 4)
- GARS1 (glycyl-tRNA synthetase 1)
- GJB1 (gap junction protein beta 1)
- HSPB2 (heat shock protein family B (small) member 2)
- LIG4 (DNA ligase 4)
- MPV17 (mitochondrial inner membrane protein MPV17)
- NF2 (NF2, moesin-ezrin-radixin like (MERLIN) tumor suppressor)
- PDK3 (pyruvate dehydrogenase kinase 3)
- PLP1 (proteolipid protein 1)
- PMP22 (peripheral myelin protein 22)
- SBF1 (SET binding factor 1)
- SURF1 (SURF1 cytochrome c oxidase assembly factor)
- TOP1 (DNA topoisomerase I)
- UCHL3 (ubiquitin C-terminal hydrolase L3)
- AAAS (aladin WD repeat nucleoporin)
- MTMR2 (myotubularin related protein 2)
- HSPB3 (heat shock protein family B (small) member 3)
- AIFM1 (apoptosis inducing factor mitochondria associated 1)
- PIGB (phosphatidylinositol glycan anchor biosynthesis class B)
- PNKP (polynucleotide kinase 3'-phosphatase)
- SETX (senataxin)
- TRIM2 (tripartite motif containing 2)
- HSPB8 (heat shock protein family B (small) member 8)
- B3GAT1 (beta-1,3-glucuronyltransferase 1)
- APTX (aprataxin)
- ATAD3A (ATPase family AAA domain containing 3A)
- TWNK (twinkle mtDNA helicase)
- JPH1 (junctophilin 1)
- MUL1 (mitochondrial E3 ubiquitin protein ligase 1)
- SPG11 (SPG11 vesicle trafficking associated, spatacsin)
- MTRFR (mitochondrial translation release factor in rescue)
- COX20 (cytochrome c oxidase assembly factor COX20)
- CANT1 (calcium activated nucleotidase 1)
- CBLL2 (Cbl proto-oncogene like 2)

Disease: Axonal neuropathy
UMLS: C0270921
